Organism: Macaca mulatta
Source: Gene Ontology annotations
Aspect: biological process
Evidence codes: IEA electronic annotation

Genes annotated directly (1):
- ALDH1A3 (aldehyde dehydrogenase 1 family member A3): involved in, IEA

GO term: Harderian gland development
The process whose specific outcome is the progression of the Harderian gland over time, from its formation to the mature structure. The Harderian gland is an anterior orbital structure usually associated with the nictitating membrane, and produces and secretes a variety of substances to the eye, depending upon the species.
Identifier: GO:0070384
Parent terms: is a gland development
